GO term: transferase complex
Species: Candida tropicalis MYA-3404
Database: Gene Ontology annotations
Description: A protein complex capable of catalyzing the transfer of a group, e.g. a methyl group, glycosyl group, acyl group, phosphorus-containing, or other groups, from one compound (generally regarded as the donor) to another compound (generally regarded as the acceptor).
Identifier: GO:1990234
Parent terms: is a catalytic complex
Child terms with annotated genes: 1,3-beta-D-glucan synthase complex (3); ubiquitin ligase complex (14); CAAX-protein geranylgeranyltransferase complex (1); glycine cleavage complex (1); protein farnesyltransferase complex (1); oligosaccharyltransferase complex (1); riboflavin synthase complex (1); methyltransferase complex (2); GPI-anchor transamidase complex (1); oxoglutarate dehydrogenase complex (1); transferase complex, transferring phosphorus-containing groups (24); SUMO ligase complex (1); acetyltransferase complex (19)
Aspect: cellular component
Evidence codes: IEA electronic annotation

Genes annotated directly (1):
- CTRG_01915 (uncharacterized protein): part of, IEA

Further genes annotated to more specific terms (70):
CTRG_05101 GCV3 TERT BCY1 CTRG_02589 ACT1 RPO26 CTRG_03347 VID21 EAF6 EPL1 CTRG_02816 KGD2 CDC23 CTRG_05612 NBN1 CTRG_04661 CTRG_00709 RTT101 GSL2 RAM1 EAF3 TOA2 ESA1 CTRG_05682
CTRG_02827 SET1 EAF7 LAT1 CDC4 CTRG_01397 CTRG_02847 SWC4 CKB1 PFK2 CTRG_04588 CDC43 TAF4 HAT1 CTRG_02341 CTRG_03893 CTRG_00276 GSL1 CTRG_05681 TPK1 ADA2 POL32 SPT3 ARP4 DBF4
CKB2 NGG1 CDC53 MMS21 CDC7 RPB7 TIP120 PFK1 YAF9 CTRG_00428 CTRG_04572 RIB4 RPC53 CTRG_01089 APC1 CTRG_01046 GCN5 TPK2 CTRG_00743 CTRG_05956
